Macaca fuscata fuscata: curated Gene Ontology annotations
Source: UniProt-GOA
Evidence codes: EXP inferred from experiment; IDA direct assay; ISS sequence or structural similarity

DNA damage response (biological process, GO:0006974)
- TP53 (Cellular tumor antigen p53): involved in, ISS

T cell differentiation (biological process, GO:0030217)
- CD4 (T-cell surface glycoprotein CD4): involved in, ISS PMID:1533274

T cell selection (biological process, GO:0045058)
- CD4: involved in, ISS PMID:9551897

arachidonate metabolic process (biological process, GO:0019369)
- GPX1 (Glutathione peroxidase 1): involved in, ISS
- GPX4 (Phospholipid hydroperoxide glutathione peroxidase): involved in, ISS

auditory receptor cell stereocilium organization (biological process, GO:0060088)
- SOD1 (Superoxide dismutase [Cu-Zn]): involved in, ISS

bicarbonate transport (biological process, GO:0015701)
- CFTR (Cystic fibrosis transmembrane conductance regulator): involved in, ISS

bile acid metabolic process (biological process, GO:0008206)
- AKR1C1 (Aldo-keto reductase family 1 member C1): involved in, ISS

cellular response to cAMP (biological process, GO:0071320)
- CFTR: involved in, ISS

cellular response to forskolin (biological process, GO:1904322)
- CFTR: involved in, ISS

cellular response to oxidative stress (biological process, GO:0034599)
- SOD2 (Superoxide dismutase [Mn], mitochondrial): involved in, ISS

cellular senescence (biological process, GO:0090398)
- TP53: involved in, ISS

chloride transmembrane transport (biological process, GO:1902476)
- CFTR: involved in, ISS

circadian behavior (biological process, GO:0048512)
- TP53: involved in, ISS

digestion (biological process, GO:0007586)
- AKR1C1: involved in, ISS

embryo implantation (biological process, GO:0007566)
- SOD1: involved in, ISS

entrainment of circadian clock by photoperiod (biological process, GO:0043153)
- TP53: involved in, ISS

estrogen metabolic process (biological process, GO:0008210)
- CYP1A2 (Cytochrome P450 1A2): involved in, ISS

glutathione metabolic process (biological process, GO:0006749)
- GSTM3 (Glutathione S-transferase Mu 3): involved in, ISS
- GSTM2 (Glutathione S-transferase Mu 2): involved in, ISS
- SOD1: involved in, ISS

heart contraction (biological process, GO:0060047)
- SOD1: involved in, ISS

hepoxilin biosynthetic process (biological process, GO:0051122)
- GSTM2: involved in, ISS

hydrogen peroxide biosynthetic process (biological process, GO:0050665)
- SOD1: involved in, ISS

intracellular iron ion homeostasis (biological process, GO:0006879)
- SOD1: involved in, ISS

intracellular pH elevation (biological process, GO:0051454)
- CFTR: involved in, ISS

lipoxygenase pathway (biological process, GO:0019372)
- GPX1: involved in, ISS
- GPX4: involved in, ISS

locomotory behavior (biological process, GO:0007626)
- SOD1: involved in, ISS

melanin biosynthetic process (biological process, GO:0042438)
- ASIP (Agouti-signaling protein): involved in, ISS

membrane hyperpolarization (biological process, GO:0060081)
- CFTR: involved in, ISS

multicellular organismal-level water homeostasis (biological process, GO:0050891)
- CFTR: involved in, ISS

muscle cell cellular homeostasis (biological process, GO:0046716)
- SOD1: involved in, ISS

myeloid cell homeostasis (biological process, GO:0002262)
- SOD1: involved in, ISS

negative regulation of DNA-templated transcription (biological process, GO:0045892)
- TP53: involved in, ISS

negative regulation of adenylate cyclase-activating G protein-coupled receptor signaling pathway (biological process, GO:0106072)
- ASIP: involved in, ISS

negative regulation of cell growth (biological process, GO:0030308)
- TP53: involved in, ISS

negative regulation of ferroptosis (biological process, GO:0110076)
- GPX4: involved in, ISS

negative regulation of neuron apoptotic process (biological process, GO:0043524)
- SOD1: involved in, ISS

neurofilament cytoskeleton organization (biological process, GO:0060052)
- SOD1: involved in, ISS

nucleotide-excision repair (biological process, GO:0006289)
- TP53: involved in, ISS

oligodendrocyte apoptotic process (biological process, GO:0097252)
- TP53: involved in, ISS

ovarian follicle development (biological process, GO:0001541)
- SOD1: involved in, ISS

peripheral nervous system myelin maintenance (biological process, GO:0032287)
- SOD1: involved in, ISS

positive regulation of MAPK cascade (biological process, GO:0043410)
- SOD1: acts upstream of or within, ISS

positive regulation of apoptotic process (biological process, GO:0043065)
- TP53: involved in, ISS

positive regulation of cytokine production (biological process, GO:0001819)
- SOD1: involved in, ISS

positive regulation of intrinsic apoptotic signaling pathway (biological process, GO:2001244)
- TP53: involved in, ISS

positive regulation of transcription by RNA polymerase II (biological process, GO:0045944)
- TP53: involved in, ISS

prostaglandin biosynthetic process (biological process, GO:0001516)
- PTGDS (Prostaglandin-H2 D-isomerase): involved in, ISS

protein stabilization (biological process, GO:0050821)
- CALR (Calreticulin): involved in, ISS

reactive oxygen species metabolic process (biological process, GO:0072593)
- SOD1: involved in, ISS

regulation of blood pressure (biological process, GO:0008217)
- SOD1: involved in, ISS

regulation of mitochondrial membrane potential (biological process, GO:0051881)
- SOD1: involved in, ISS

regulation of multicellular organism growth (biological process, GO:0040014)
- SOD1: involved in, ISS

regulation of transcription by RNA polymerase II (biological process, GO:0006357)
- SOD2: involved in, ISS

relaxation of vascular associated smooth muscle (biological process, GO:0060087)
- SOD1: involved in, ISS

removal of superoxide radicals (biological process, GO:0019430)
- SOD1: involved in, ISS

response to axon injury (biological process, GO:0048678)
- SOD1: involved in, ISS

response to endoplasmic reticulum stress (biological process, GO:0034976)
- CFTR: involved in, ISS

response to ethanol (biological process, GO:0045471)
- SOD1: involved in, ISS

response to heat (biological process, GO:0009408)
- SOD1: involved in, ISS

response to hydrogen peroxide (biological process, GO:0042542)
- SOD1: involved in, ISS

response to oxidative stress (biological process, GO:0006979)
- GPX4: involved in, ISS

response to superoxide (biological process, GO:0000303)
- SOD1: involved in, ISS

retina homeostasis (biological process, GO:0001895)
- SOD1: involved in, ISS

retinol metabolic process (biological process, GO:0042572)
- CYP1A2: involved in, ISS

ribosomal small subunit biogenesis (biological process, GO:0042274)
- RPS4X (Small ribosomal subunit protein eS4, X isoform): involved in, ISS

sensory perception of sound (biological process, GO:0007605)
- SOD1: involved in, ISS

sperm capacitation (biological process, GO:0048240)
- CFTR: involved in, ISS

spermatogenesis (biological process, GO:0007283)
- GPX4: involved in, ISS
- SOD1: involved in, ISS
- PRM2 (Protamine-2): involved in, ISS

superoxide metabolic process (biological process, GO:0006801)
- SOD1: involved in, ISS
- SOD2: involved in, ISS

transepithelial water transport (biological process, GO:0035377)
- CFTR: involved in, ISS

transmission of nerve impulse (biological process, GO:0019226)
- SOD1: involved in, ISS

Golgi apparatus (cellular component, GO:0005794)
- PTGDS: located in, ISS
- PRNP (Major prion protein): located in, ISS

ankyrin-1 complex (cellular component, GO:0170014)
- GYPA (Glycophorin-A): part of, ISS

apical plasma membrane (cellular component, GO:0016324)
- CFTR: located in, ISS

cell surface (cellular component, GO:0009986)
- CALR: located in, ISS

centrosome (cellular component, GO:0005813)
- TP53: located in, ISS

chromosome (cellular component, GO:0005694)
- PRM2: located in, ISS

cortical granule (cellular component, GO:0060473)
- CALR: located in, ISS

cytolytic granule (cellular component, GO:0044194)
- CALR: located in, ISS

cytoplasm (cellular component, GO:0005737)
- TP53: located in, ISS
- RPS4X: located in, ISS
- GPX1: located in, ISS
- GPX4: located in, ISS
- SOD1: located in, ISS

cytoplasmic vesicle (cellular component, GO:0031410)
- SOD1: located in, ISS

cytosol (cellular component, GO:0005829)
- GPX1: located in, ISS
- AKR1C1: located in, ISS
- GPX4: located in, ISS
- SOD1: located in, ISS

dendrite cytoplasm (cellular component, GO:0032839)
- SOD1: located in, ISS

early endosome (cellular component, GO:0005769)
- CFTR: located in, ISS

early endosome membrane (cellular component, GO:0031901)
- CFTR: located in, ISS

endoplasmic reticulum (cellular component, GO:0005783)
- TP53: located in, ISS
- P4HB (Protein disulfide-isomerase): located in, IDA PMID:19966784; located in, ISS

endoplasmic reticulum lumen (cellular component, GO:0005788)
- P4HB: located in, ISS
- CALR: located in, ISS

endoplasmic reticulum membrane (cellular component, GO:0005789)
- CYP1A2: located in, ISS
- CFTR: located in, ISS

extracellular region (cellular component, GO:0005576)
- PTGDS: located in, ISS
- ASIP: located in, ISS
- GPX3 (Glutathione peroxidase 3): located in, ISS

melanosome (cellular component, GO:0042470)
- P4HB: located in, ISS

membrane (cellular component, GO:0016020)
- CFTR: located in, ISS

membrane raft (cellular component, GO:0045121)
- PRNP: colocalizes with, ISS

mitochondrial matrix (cellular component, GO:0005759)
- TP53: located in, ISS

mitochondrion (cellular component, GO:0005739)
- TP53: located in, ISS
- GPX1: located in, ISS
- GPX4: located in, ISS
- SOD1: located in, ISS

neuronal cell body (cellular component, GO:0043025)
- SOD1: located in, ISS

nuclear membrane (cellular component, GO:0031965)
- PTGDS: located in, ISS

nucleolus (cellular component, GO:0005730)
- TP53: located in, ISS

nucleus (cellular component, GO:0005634)
- TP53: located in, ISS
- SOD1: located in, ISS
- PRM2: located in, ISS
- CFTR: located in, ISS

plasma membrane (cellular component, GO:0005886)
- SOD1: colocalizes with, ISS
- P4HB: located in, ISS
- PRNP: located in, ISS
- CD4: located in, ISS
- CFTR: located in, ISS

protein-containing complex (cellular component, GO:0032991)
- SOD1: part of, ISS

recycling endosome membrane (cellular component, GO:0055038)
- CFTR: located in, ISS

ribonucleoprotein complex (cellular component, GO:1990904)
- RPS4X: part of, ISS

ribosome (cellular component, GO:0005840)
- RPS4X: located in, ISS

rough endoplasmic reticulum (cellular component, GO:0005791)
- PTGDS: located in, ISS

sarcoplasmic reticulum lumen (cellular component, GO:0033018)
- CALR: located in, ISS

small-subunit processome (cellular component, GO:0032040)
- RPS4X: part of, ISS

17-alpha,20-alpha-dihydroxypregn-4-en-3-one dehydrogenase [NAD(P)+] activity (molecular function, GO:0047006)
- AKR1C1: enables, ISS

17-beta-hydroxysteroid dehydrogenase (NADP+) activity (molecular function, GO:0072582)
- AKR1C1: enables, ISS

3-alpha-hydroxysteroid 3-dehydrogenase [NAD(P)+] activity (molecular function, GO:0140169)
- AKR1C4 (Aldo-keto reductase family 1 member C4): enables, ISS
- AKR1C1: enables, ISS

3-beta-hydroxy-5-beta-steroid dehydrogenase (NADP+) activity (molecular function, GO:0033703)
- AKR1C1: enables, ISS

3-beta-hydroxysteroid 3-dehydrogenase (NADP+) activity (molecular function, GO:0000253)
- AKR1C1: enables, ISS

5-alpha-androstane-3-beta,17-beta-diol dehydrogenase (NADP+) activity (molecular function, GO:0047024)
- AKR1C4: enables, ISS
- AKR1C1: enables, ISS

ATP hydrolysis activity (molecular function, GO:0016887)
- CFTR: enables, ISS

ATP-dependent DNA/DNA annealing activity (molecular function, GO:0036310)
- TP53: enables, ISS

DNA binding (molecular function, GO:0003677)
- TP53: enables, ISS

DNA-binding transcription factor activity, RNA polymerase II-specific (molecular function, GO:0000981)
- TP53: enables, ISS

MHC class II protein complex binding (molecular function, GO:0023026)
- CD4: enables, ISS

RNA polymerase II cis-regulatory region sequence-specific DNA binding (molecular function, GO:0000978)
- TP53: enables, ISS

androsterone dehydrogenase [NAD(P)+] activity (molecular function, GO:0047023)
- AKR1C4: enables, EXP PMID:15618685
- AKR1C1: enables, ISS

bicarbonate transmembrane transporter activity (molecular function, GO:0015106)
- CFTR: enables, ISS

bile acid binding (molecular function, GO:0032052)
- AKR1C1: enables, ISS

calcium ion binding (molecular function, GO:0005509)
- PVALB (Parvalbumin alpha): enables, ISS
- CALR: enables, ISS

carboxylic acid binding (molecular function, GO:0031406)
- AKR1C1: enables, ISS

chlordecone reductase activity (molecular function, GO:0047743)
- AKR1C4: enables, ISS

chloride channel activity (molecular function, GO:0005254)
- CFTR: enables, ISS

chloride channel inhibitor activity (molecular function, GO:0019869)
- CFTR: enables, ISS

chloride transmembrane transporter activity (molecular function, GO:0015108)
- CFTR: enables, ISS

copper ion binding (molecular function, GO:0005507)
- TP53: enables, ISS
- SOD1: enables, ISS
- PRNP: enables, ISS

estradiol 17-beta-dehydrogenase [NAD(P)+] activity (molecular function, GO:0004303)
- AKR1C4: enables, ISS
- AKR1C1: enables, ISS

estrogen 16-alpha-hydroxylase activity (molecular function, GO:0101020)
- CYP1A2: enables, ISS

estrogen 2-hydroxylase activity (molecular function, GO:0101021)
- CYP1A2: enables, ISS

glutathione peroxidase activity (molecular function, GO:0004602)
- GPX2 (Glutathione peroxidase 2): enables, ISS
- GPX1: enables, ISS
- GPX4: enables, ISS
- GPX3: enables, ISS

glutathione transferase activity (molecular function, GO:0004364)
- GSTM3: enables, ISS
- GSTM2: enables, ISS

heme binding (molecular function, GO:0020037)
- CYP1A2: enables, ISS

identical protein binding (molecular function, GO:0042802)
- GPX3: enables, ISS

intracellularly ATP-gated chloride channel activity (molecular function, GO:0005260)
- CFTR: enables, ISS

manganese ion binding (molecular function, GO:0030145)
- SOD2: enables, ISS

molecular condensate scaffold activity (molecular function, GO:0140693)
- TP53: enables, ISS

oxidoreductase activity, acting on paired donors, with incorporation or reduction of molecular oxygen, reduced flavin or flavoprotein as one donor, and incorporation of one atom of oxygen (molecular function, GO:0016712)
- CYP1A2: enables, ISS

phospholipid-hydroperoxide glutathione peroxidase activity (molecular function, GO:0047066)
- GPX2: enables, ISS
- GPX1: enables, ISS
- GPX4: enables, ISS

promoter-specific chromatin binding (molecular function, GO:1990841)
- TP53: enables, ISS

prostaglandin-D synthase activity (molecular function, GO:0004667)
- PTGDS: enables, ISS

protein disulfide isomerase activity (molecular function, GO:0003756)
- P4HB: enables, ISS

protein heterodimerization activity (molecular function, GO:0046982)
- P4HB: enables, ISS

protein phosphatase 2B binding (molecular function, GO:0030346)
- SOD1: enables, ISS

protein-folding chaperone binding (molecular function, GO:0051087)
- SOD1: enables, ISS

receptor antagonist activity (molecular function, GO:0048019)
- ASIP: enables, ISS

retinoid binding (molecular function, GO:0005501)
- PTGDS: enables, ISS

selenium binding (molecular function, GO:0008430)
- GPX3: enables, ISS

superoxide dismutase activity (molecular function, GO:0004784)
- SOD1: enables, ISS
- SOD2: enables, ISS

testosterone dehydrogenase (NAD+) activity (molecular function, GO:0047035)
- AKR1C4: enables, ISS

testosterone dehydrogenase (NADP+) activity (molecular function, GO:0047045)
- AKR1C4: enables, ISS
- AKR1C1: enables, ISS

trans-1,2-dihydrobenzene-1,2-diol dehydrogenase activity (molecular function, GO:0047115)
- AKR1C1: enables, ISS

type 1 melanocortin receptor binding (molecular function, GO:0070996)
- ASIP: enables, ISS

zinc ion binding (molecular function, GO:0008270)
- SOD1: enables, ISS
